# Anterior hypothalamic nucleus, central part

Organism: Mus musculus
Source: Enrichr library Allen Brain Atlas
Set type: genes expressed above or below the brain average in a brain structure
Resource: http://www.brain-map.org/

Up-regulated or higher (301):
Alppl2, Map3k11, Brd1, Dock6, P3h3, Igfbpl1, Nenf, Cd99l2, Galnt5, Nsfl1c, Mtx2, Rtl3, Erg, Slc37a1, Greb1, Trim55, Gad1, Magel2, Gnai2, Chrm5, Arhgap36, Dlx1, Usp27x, Tcea2, Ctxn2,
Ecel1, Gpr22, Akr1b10, Mapk15, Arvcf, Pcsk1, Wsb1, Grik1, Ring1, Krt8, Alpk3, Calb1, Cmas, Ascl1, Itga10, C5ORF42, Gch1, Pnoc, Kifap3, Donson, Hoxa10, Sdha, Pcbp4, Lgals12, Tead2,
Txndc2, C20ORF141, Spint1, Hsd11b1, Adgrg1, Peg3, Erp29, Bub3, Fhl1, Galr1, ZNF267, Trim66, Rcn1, Kazn, Atp13a4, Ankrd2, Zmym5, Sema4g, KIAA1024L, Tm4sf20, Baiap3, Cdkn2c, Nova1, Lin28b, Galns,
Grb10, Hsp90b1, Tmem190, Usp29, Ccnj, Scg5, Dicer1, Exoc3l2, Aamp, Gnb3, Tbc1d10c, C16ORF52, Rpl3l, Or4k5, Slc5a3, Glra3, Zdbf2, Rbbp6, Slc32a1, Ulk3, Kcnk16, Sgsm1, Rftn1, Trh, Grin3a,
Eef2kmt, Hap1, Fkbp6, Hs6st2, Calcr, Txndc5, Nnat, Amhr2, Rev3l, Arl10, Nts, Cd200, Frmpd2, Efna5, Tfcp2, Tex22, Ngb, Tnfrsf13c, Fstl5, Eef1b2, Ddx39b, Cct6b, Spcs2, Pak3, Poldip3,
Rrm1, Nr5a1, Cadm1, Arhgap27, Rab27b, Glra2, Gpc3, Pkd1l1, Nipal4, Tmem86a, Cartpt, Gal, Parp8, Otp, Hoxb8, Anapc4, Rwdd2a, Pdgfra, Adamts1, Ipo9, Ifne, Cenpf, Gpld1, Grik3, KIAA0930,
Gtf2h2, Faim2, Aspm, Pmch, Sdf4, S100pbp, Lmod3, Slc67a1, Cnn2, Map3k15, Aldoc, Npr2, Cdc7, Gjd4, Hdac11, Usp11, Fezf1, Tlr9, Pcdh8, Pcsk1n, Cish, Sod3, Zmym3, Phf13, Blcap,
Gad2, Srsf2, Il10rb, Pcdh17, Ddx55, Npb, Hsd3b7, Gpr17, LOC728392, Hesx1, C20ORF194, Mef2a, Ssbp4, Odad4, Rnpc3, N4bp2l1, Tril, Rps21, Etfa, Six3, Epo, Tmem106c, Gabrg1, Tro, Ripply3,
Tra2b, Itgb6, Vax1, Gpr50, Slc8a3, Senp7, Agbl2, Esr1, Otof, Deptor, Cdh4, Itih3, Rtl5, Rab9b, Pik3ip1, Nol3, Oxt, Zcchc12, Cybb, Il27ra, Spink5, Nop56, Gdpd2, Patl2, Tcea3,
Ap4m1, Ndn, Fxyd6, Scg2, Rxfp3, Pgrmc1, Gnl3l, Prpsap2, Gabrq, Stard3nl, Pcdh18, Rhbdd2, Gpr101, Get1, Tac2, Rabif, Arl5b, Kcna5, RSPH3, Glg1, Ddx39a, Gpx1, Colec11, Pla2g4f, Ppm1m,
Mttp, Tfap2e, Thsd1, Kprp, Epm2aip1, Maged1, Cnot10, Pcdhgc3, Ece2, Zcchc18, Frat1, Cnga4, Calb2, Fbxo10, Oprd1, Wdr6, Optc, Tll2, C7ORF43, Podxl2, Slc6a11, Dlk1, Tsn, Dync2h1, Amy2b,
Gpx3, Vat1l, Avp, Canx, Atxn7l3b, Apln, Surf4, Grtp1, Zbtb5, SERPINA1, Isl1, Tyrp1, LOC102288414, Nktr, Nipal3, Spint2, Peg10, Lancl1, Sigirr, Pkd1, Mesd, Esyt3, Col25a1, Magohb, Atoh1,
Dnaaf4

Down-regulated or lower (300):
Gab2, Ube2d1, Epha8, Adamtsl4, C1qtnf5, ZNF317, Ppm1b, Tdrd9, Vti1a, C11ORF87, Ddx49, Prcp, Pls1, Alg1, Opa3, Nploc4, Usp44, Socs4, Rps6ka3, Zkscan3, Slc16a1, Trim6, Sgsh, Kif1c, Evx2,
Manea, Ang, Ttc9, Abhd6, Serf2, Ube2g1, Fsd1l, Rgr, Nfic, Gna13, Polr1f, Cog6, Utp14a, Capn1, Bap1, KIAA2018, Ccdc93, Tiprl, Pacsin3, Plek, Yeats4, Ltb, Satl1, Fsip1, Fmr1,
Lrp12, Tgif1, Or5i1, Egln3, Bdp1, Rnf166, Retsat, Barhl1, Osr1, Pgp, Crtam, Mbd1, Vav2, Pde7a, Hspbap1, Ubap1, Fbxl15, Tpx2, Stab2, Npas3, Mreg, Stag1, Afap1, Cps1, Hsd17b1,
Septin5, Ncapd3, Dna2, Pxmp4, Gnb5, Ciapin1, Dusp12, Trak1, Birc7, Ccdc33, Kcnk6, Pfas, Ikzf5, Pccb, Sec14l4, Sun2, Ptgis, Paip1, Lrch1, Prkag1, Mapk13, Traf2, TCTE3, Tmem87a, Hhatl,
Rgs6, Antxr1, Slc7a6os, Lrig2, Herpud2, Podn, Enpep, Zbtb35, Skic2, Siah3, Gpr152, Phlda2, St3gal6, Zfp341, Ypel4, Kcng4, Slc12a8, Ptcd3, Nudt22, Tomm22, Zfp212, Mlxip, Lgi2, B4galnt3, Trim23,
Krt82, Dbf4, Siah2, Xpo4, Notch1, Supt7l, Ipo11, Tmem69, Zar1, Patj, Or2c1, Abcb8, Mrpl55, CCT8L2, Hmgcl, Cript, Arhgef37, Ccdc43, Impa1, Exoc2, Smad1, KIAA0825, Acox3, Sntn, Lrrc3c,
Banf2, Lrrtm3, Hoxa9, Fbxo27, Idi1, Wls, Rab3ip, Nif3l1, Eif2ak1, Blzf1, Slc36a3, Acox2, Tsen54, Slc25a37, Bag5, Mageb18, C11ORF63, Eno1, Khdc4, A2ml1, Pdcd10, Rgs18, Brpf1, B3galt4, Abca6,
Itga5, Rpa1, Taf2, Crybb2, Nqo2, Ints6l, P3h2, Cybrd1, Qrich1, Rab11a, Pgs1, Sox15, Mtpap, Pinx1, Rbpj, Chchd7, KIAA0586, Lpar3, Sgms2, Adcy9, Tank, Mcts1, Ncf1, Dhdh, Tbp,
Acvr1, Man2a1, Ankrd12, Kcnn1, Rbks, Treml2, Insr, Mcm5, Soat1, Klk14, Itgb4, Abo, Lig4, Tob2, LOC101928761, Gphb5, Bach2, Unc119b, Lamtor3, Krt13, P2rx4, Ubxn8, Pou1f1, Taf1b, Dnai1,
Gramd2a, ZNF180, Myo1e, Ythdf1, Mex3d, Abcd2, Cd2, Trim33, Cstf1, Dtl, Scgb1a1, Atp6v1g3, Pygo2, Bri3, Lrguk, Acbd7, Ms4a1, Jakmip2, Mip, Kyat3, Faf1, Ppp1r3d, Xaf1, Paqr3, Mre11a,
Rabep2, Wdfy2, Nox1, Slc6a8, Tbc1d22a, Phpt1, Mybphl, C2cd3, Plekha8, Pcdhb16, Erf, Vps18, Cdc42bpb, Abt1, Ldlrad3, Pacrg, Ubac1, Cops9, Map1lc3a, Tubd1, Ttc39b, Gtf2e1, Harbi1, Fbxw7, Rnf181,
Clic3, Sh3pxd2a, Tns4, Golim4, Psenen, Pno1, Cenpw, Wdr44, Asgr1, Urb2, Tmprss5, Cdv3, Ccne1, Dbp, Tnn, Polrmt, Uevld, Klhdc7a, Psd4, Krt76, KIAA1522, Trim16, Rad52, Kcnj11, Nr6a1
